Organism: Homo sapiens
Source: Enrichr library Rummagene transcription factors
Set type: gene sets mined from supplementary tables of open-access papers
Resource: https://rummagene.com/

Genes (1319):
PRDX2, PPP5C, WDR1, NOP56, ACTBL2, ANXA4, RPL23, PSMD1, RAP1B, MAPK1, IMPDH2, AKR7A3, ATP2B4, EPHX2, SH2D1A, CNDP2, UTRN, PPIB, COTL1, PHGDH, PSD4, LZTFL1, PNPO, IPO5, ESYT1,
ABCD3, COX5A, SSB, EIF1AX, PFKP, TPD52, TELO2, ACO1, PRPS2, EIF3B, GFUS, CCT6A, SELL, IFIT1, FRYL, PTPA, ARIH1, GNG2, CRLF3, TXNRD1, DHCR7, MINK1, EXOC2, GMPPA, NDRG3,
USP7, ATP2A2, DDX50, LIG1, CUTA, UBXN1, PARP1, STMN1, IFIT1B, CNP, HAGH, ERP29, PSMC4, HSPH1, LARP4B, SNRPE, SNRPF, CASP3, PPP1CA, ATXN2L, DHX29, NT5C, VAV1, ATP1B3, ANXA1,
XRN2, VDAC2, CTSG, AGL, COPA, TRAT1, POLR1C, KHDRBS1, DRG1, SRGAP2, HSP90AA4P, CD28, INTS7, TPD52L2, ATP6V0D1, DCPS, XRCC6, PPP2CA, PSMA2, NUTF2, PRKRA, ARAP2, GORASP2, TPM4, ADD1,
AURKB, RPSA, GAS7, NTMT1, MAP2K1, BCR, GLO1, COPB1, WDR54, NAE1, SFXN1, SMARCB1, NRDC, CD5, ARHGAP4, BID, POMP, HSP90B1, FNTA, DOCK11, CD99, VCL, RPS9, GSK3B, UBE2L3,
SCYL1, RABGGTA, RAB2A, IDE, NPLOC4, ELOC, FARSA, LARP1, IGF2R, RAD23B, FHOD1, ATAD3A, UBE2I, CYTH1, SNRPB, RAB8B, NHERF1, SPTBN1, MAPRE1, KARS1, ADD2, MTMR1, ACAT2, RABGAP1, ANAPC7,
SEC23B, PARP10, XPR1, SMC2, AIMP2, RASA2, DNAJC9, HSPA4L, PDIA6, PGAM1, FASN, CD2, EPHX1, PELP1, NTPCR, SH3KBP1, PIP4K2B, ROCK2, UBFD1, TNPO3, TUBB, LDHA, TKFC, MBOAT7, SH3BGRL3,
FKBP4, ACTR3, CIAPIN1, ACTB, EEF1D, CSNK2A2, TM9SF4, SMAD2, MLEC, MCM3, DDX21, SERPINB8, DIMT1, ANP32B, KIF15, TCP1, PSAT1, PDS5B, THY1, LAIR2, CORO7, FAM91A1, PGM1, SNRPA1, PLEKHA2,
LRBA, TRIM25, PRKAR1A, RAB10, WASF2, PIK3CA, SLA2, ATAD3B, RHOA, SERINC5, TSPAN7, RNASEH2B, RAB6A, GNPDA1, ARRDC1, RPS7, RPS16, DNPEP, SBF1, LSM2, SPCS2, ECPAS, NONO, PSMD11, RICTOR,
ZC3H15, CLUH, LCK, ADSL, VPS13C, RPS18, ARPC4, IQGAP2, NME2P1, MTMR6, HUWE1, ACP1, IPO11, PSPH, ARFGAP2, MPZL1, RPS24, ITGB2, CARM1, XYLB, SORT1, DPH2, MAD2L1, TTC1, ANKRD28,
RBM39, RACK1, VDAC1, ENO2, EIF1AY, PSMC1, FAH, NSFL1C, ZZEF1, GGH, PLAA, SHOC2, CAP1, NNT, ANXA11, RPN1, SPTLC2, BLVRB, ITGA5, RP2, CHMP7, NRAS, KPNB1, COPS4, CNIH4,
RAN, FARSB, LPP, LSS, MYL6B, ARHGAP1, VAT1, RO60, CDC37, PPM1H, GYS1, THOC3, NIPSNAP1, PSMA3, FAM234A, DYNLL1, GRWD1, CCT3, TOM1, APEH, SPTAN1, HK2, PSMB5, ADA, RAP2C,
SLC1A5, TRIM28, TRAPPC9, FLNA, CARS1, CXCR4, UBXN6, RNPEP, ZDHHC18, RSU1, SND1, WDR36, ACBD3, USP24, PGD, CLTA, UBE2L5, VCP, EHD4, NCAPD2, RALGAPB, HAT1, SEC23A, TLN1, PNP,
CAPG, SOD1, LMAN1, TOP1, BOLA2, SLK, SLC39A14, PCBP2, PCBP1, PTPRS, PAFAH1B2, CIB1, RPL13A, COPS3, VTA1, MAP2K2, PSME2, FIBP, LNPEP, PLS1, CEP97, ZDHHC5, DDX39B, MYBBP1A, DBN1,
SLC6A6, SNX3, TMED10, CDK5RAP3, RFC5, NARS1, RPA2, RAB21, PARK7, EEF1B2, ANXA2P2, PRKCB, TPI1, AKR7L, TBC1D10A, CBLB, DDX6, PPP2R1A, STRAP, PABPC4, CDK1, ADSS2, FKBP1A, YWHAZ, ACACA,
TKT, DPH5, FYB1, ACTR1A, PELO, MVB12A, PEBP1, GIT2, ETF1, PPM1F, COPS5, ACTG1, STXBP3, VPS4A, BRAT1, FMNL1, SERINC3, CAD, ARHGEF6, RRAGA, NF2, GAPDH, TSN, RPL11, KIF14,
OAS2, VAC14, PGK1, TARBP1, CYB5R3, ERBIN, SLC19A2, PRMT5, DOCK10, PPP6C, PSMD5, THUMPD3, GEMIN4, TNPO1, RPL3, MYO1C, SEC24C, GPI, DDB1, TXNDC5, ENO1, MYO18A, FKBP1C, PPP2R5E, MVD,
NAMPT, GNG10, CCT2, CSTB, PSMC3, KCNAB2, IGSF3, EXOC3, PKN1, ELP4, EPHA3, SPN, PTPRK, SEPHS1, STT3B, DPYSL2, RALA, GMPR2, HTT, UBA6, RUVBL2, IARS1, FTO, FNBP1, TUBGCP2,
TTI1, STK24, GMIP, GMPPB, PAFAH1B1, LRRC8A, DNAJC2, RBM14, HSPA9, EIF3D, OLA1, TMEM33, ACAT1, TAOK3, SETSIP, EDC4, SRP54, TNFAIP3, AP1M1, DNAJA2, TRA2B, ARL2, REPS1, TBC1D10C, LRPPRC,
DDOST, YWHAE, GNB4, DOCK7, SMC3, RAC1, EIF3A, CAPZA2, G6PD, PRKCD, PRDX6, YES1, OVCA2, MOV10, RRAS2, SRPRB, DCTN2, PTK7, DCUN1D3, GSTM2, PDIA4, SH3GLB2, PIP5K1A, TJP2, IPO7,
RASA3, MCM4, RPL23A, VPS53, PFN1, AKT2, NUDT1, ARPC5, FMNL2, FAHD2A, PIK3R1, USP9X, CLNS1A, ZAP70, LAP3, PSEN1, PABPC1, RAB14, FABP5P3, GNAQ, STK4, CIT, CDK5, FOCAD, RRP12,
XPO7, HSPA8, ATIC, UBR4, PDCD4, PHB2, SET, DPP3, ARFGAP3, RPS11, PITPNB, KIF11, SLC12A7, GNAS, GSS, AKR1A1, STX4, SLC1A4, NUP88, NUDT5, PSMF1, RAB23, DBNL, RPS13, EXOC5,
RPSA2, APBB1IP, PSMC2, PTPRF, RAB6C, DIP2A, NAPG, PLCB3, ARAF, DAAM1, BANF1, ARHGAP9, PIN1, RAB7A, SMC4, HYCC2, POLR3A, NAA25, LIMA1, RPL10A, PXK, RPS10, ITGB1, LCP2, SNX2,
GDI2, ERO1A, HSPBP1, STIP1, OPLAH, TUBB2A, TSPAN15, NIBAN1, PGP, UBLCP1, ARRB2, ANO6, ACTN4, CLDND1, PFAS, ABHD14B, RAB11B, PLCL2, CAND1, ATP5F1A, DPYD, TAGLN2, PRKAR2A, CPD, MFGE8,
MYO1D, CTPS1, RPL12, ATRN, EEF1G, HNRNPM, TXNDC17, PPP1R7, HADHA, RAB6D, ACADVL, HNRNPC, TTLL12, LRRC8C, ACSL3, ATXN10, ZC3HAV1L, CTDSP1, HNRNPA2B1, DENR, CAPN5, EFHD2, ACOT7, CSE1L, ASS1,
CLCN3, CTNNB1, SRI, DHX16, CRYZ, NEDD4, CUL2, MCM6, SLC30A1, BPNT1, IARS2, EIF2S2, CENPV, HYOU1, TIPRL, GSTO1, ACTN1, TMEM106B, MPP7, G3BP2, SLC38A5, TALDO1, HSP90AB3P, AEBP1, ERAP1,
PRKAG1, MYL6, IPO4, RHOF, HSP90AA1, HSD17B12, ATP1A1, RBM14-RBM4, RNH1, PSMD6, AARS1, ARHGAP15, ANXA7, GTF3C3, IPO9, MYO1B, NOTCH1, CLIC1, UBA1, RAB8A, MMS19, CFL1, HNRNPU, PRDX4, CCDC88A,
ARAP1, TYMS, PDCD6, GNE, CD81, ECHS1, TPP2, ALDOC, CDC42, GNPNAT1, CORO1C, PSMA1, SLC43A1, NCKAP1L, NCOR2, LDHB, ATP6V1A, DSTN, PSMG4, NCK1, BYSL, UGP2, CAB39, FYN, JAK1,
PAK2, TUBA1B, HDDC2, PRKD2, RUVBL1, DNM2, RANBP1, TOMM34, P4HB, CYFIP2, RPS4X, BAG2, PSMA6, SPC25, HARS1, PRRC1, ENPP1, TECR, PRKCQ, SHCBP1, NIBAN2, PRPF6, PRKCA, LRRC59, EIF3K,
UPF2, CCT5, ITGB3, SUB1, SERPINH1, ATP11C, PSMA5, INSR, STAM, EIF2A, CLPTM1L, ADD3, EIF4A2, BROX, HNRNPF, PTBP1, HPRT1, UFL1, CYB5B, AAK1, UPF1, HDAC6, ENOPH1, ADAM10, PLIN3,
IQGAP1, TYK2, SELPLG, CHUK, CTSD, SRM, PRPSAP2, SCFD1, PSMC6, MZB1, RAB1A, PRPS1, SCARB2, SEC23IP, CAPN7, RPL28, TBCB, PPIA, MCM2, WASHC5, DLG1, PPP1CB, MAP4K4, CNNM4, TUBA4A,
NPEPPS, EIF2B4, WASF3, HNRNPL, DNAJC5, PREP, LTA4H, PLCD1, WDR82, VPS35, DYNC1I2, BLVRA, TTC5, NUP54, RRM1, ALDOA, FHIP2A, GNAI3, DDX42, UBE2V2, ITGAV, RALY, RPS19, AP2A1, SLAMF6,
MBLAC2, PRDX1, CACYBP, HSP90B2P, PKM, YARS1, CHD4, RPS15A, TAOK1, STAT2, GSTM5, PIK3C2B, AP2S1, PSMB1, PDCD10, NDRG1, CD1D, TUBA1C, PEF1, HNRNPCL4, ELAVL1, UNC45A, SIT1, RTRAF, PAICS,
MYO1G, YWHAB, NME2, SLC44A2, SAE1, VASP, ARHGDIB, LIG3, PM20D2, XRN1, TLNRD1, CD59, CSNK1A1, MTCH2, ARPC2, TBCE, MAGED2, BLMH, LRRC57, LETM1, TWF2, NUBP2, STIM1, ESD, CARMIL2,
PELI2, ARHGAP17, CTSC, SLC26A6, RIPOR1, SNX1, ACTR2, VPS39, PDXP, TK1, HDGF, NAP1L4, CD47, GLG1, SMARCD2, SLC25A3, RPL22, PALD1, DUT, DDX3X, MAT2B, SLC4A2, NIF3L1, ITK, HSP90AB1,
MATR3, BCAT1, DIAPH1, NSF, ALDH16A1, GRHPR, SEC24B, PSMB2, GDI1, MIF, HGH1, PTPRCAP, USP47, BOLA2B, METAP1, RPS6KA1, EPB41L2, QTRT2, EIF3G, CAPN1, EIF4A3, PACSIN2, TBC1D24, GLRX3, AGO2,
SLC7A1, EZR, STK39, MYG1, SH3GL1, HDHD5, AASDHPPT, SYNCRIP, PAFAH1B3, SEC13, UGGT1, PRKCSH, GRK5, CPNE3, ADCY7, DHRS7, EEF1E1, MYH9, COPS6, MACF1, ICAM1, ABHD17B, EHD1, RPIA, JAM3,
LAIR1, TMPO, PSMB7, VARS1, GSTM1, PRKACB, ABRACL, TBL1XR1, RPL13, RAB5C, EIF4A1, CYFIP1, GCN1, ELP2, COMT, PLCG1, POLR2B, PSMD3, ACAA1, TUBB4B, POLD1, HERC4, CD48, NUCLEOLIN, LYPLA2,
AHCY, MYH10, LRRC1, ANLN, EVI2B, UBA2, ERGIC1, AIMP1, ANXA6, GRB2, RFTN1, PCMT1, AKT1, AP2B1, FABP5, DDX1, DGKZ, TFRC, ANXA2, STAT1, LLGL1, TBC1D5, RPS6, NCSTN, RDH11,
ANXA5, TARS1, AGAP2, IAH1, PTPRC, PRKAR2B, VAPA, TBK1, CDC27, TRRAP, RAP2B, TMX2, SLC4A7, UQCRC2, AKR1B1, PGM2L1, CANX, RAB35, RPL27, DNM1L, GYPC, FDFT1, EIF3L, EMC1, ACLY,
HMGA1, GLIPR2, SLC7A5, ATP2A3, PSMD13, ABTB3, PPAT, ABR, GNB1, ATP5F1B, DCTN1, WASHC4, SNX17, HBS1L, PPP1R12C, DDAH2, ACTL6A, GSR, PA2G4, SLC29A2, EPB41, FDPS, ABCC1, HNRNPCL1, TRAPPC4,
CDK6, ATP2B1, GAS2, CXADR, SLC16A7, HECTD3, CCNY, FLNB, HSPA4, DNPH1, CAPZA1, CTH, GOLT1B, PITHD1, ITGAL, NEU3, PUF60, MCM5, SLC2A1, NT5E, SLC39A10, FEN1, PPM1B, PSMD2, MPP2,
DDX17, ATP6V0A2, PTPN6, PDIA3, VAMP5, SRP72, PDZD11, ATG4B, ROCK1, RPS3, RHOG, LRSAM1, PLEKHA7, IDH1, RPS17, LASP1, ABCF3, OXCT1, FAHD2B, KTI12, DEF6, ABCF1, ATL3, LPXN, NAPA,
MPP1, RPN2, CKAP5, EXOC4, ATAD3C, GSTM3, CD3E, HNRNPH1, ATP11B, SF3B1, SLC5A6, USO1, SLC29A1, PSMB8, ERCC6L, DOCK2, ANP32A, PSMA4, TBCD, USP39, PDLIM1, STXBP2, PGRMC1, PPA1, EIF3E,
TMOD3, CAPZB, SF3A1, QDPR, DARS1, FAS, EFTUD2, MTOR, GEMIN5, STOML2, NME1-NME2, UROD, C2CD5, PGRMC2, COPB2, PABPC3, PRPF8, VAV3, TRIP13, NAA15, VPS36, CSNK2B, HSD17B4, CD55, SRP14,
GFPT1, SLC26A2, BRIX1, UBE4B, SLC12A2, TBCA, CCT7, PFKL, CAPNS1, PSMB4, GRAP2, BDH2, CORO1A, YWHAG, IMMT, ABCE1, SF3A3, NEK7, BAG6, ELP1, UBR2, ATP6V0A1, GPS1, XPNPEP1, PLCG2,
EPHB2, ABI1, HSPA5, FKBP3, PSMD4, ITGA4, CUL4A, TSPAN14, SLC16A10, SHKBP1, AP1S1, CIP2A, CNN2, HINT1, PLK1, TUBA1A, COPG1, PPP2R2A, PLEKHO2, CBFB, MSN, ATP1A3, SUPT16H, EIF4H, MITD1,
CALR, ARL6IP5, RPL19, ATP6V1B2, RPS5, CCT8, GNA13, DIP2B, OPA1, PGLS, EMB, GLOD4, GART, FH, NOTCH2, ACSL4, NHERF2, ELMO1, SKP1, YTHDC2, AKR7A2, EEF2, SF3B3, ARHGEF7, NPTN,
RPS2, APRT, RAP1A, CCT4, PREB, RAP1BL, PMPCB, SCRN1, ANP32CP, CC2D1A, CTNNA1, PARVG, EXOC1, SCAMP3, SSR3, PSMA7, RARS1, NASP, ADK, EFR3A, MTHFD1, TRIP12, BCCIP, SLC16A3, ARPC3,
HNRNPCL2, GNAI2, ARHGEF1, POLE3, RPLP0, GNB2, CD3G, KRAS, PTPRA, CSRP1, TM9SF3, DRG2, PGAM4, SLC16A1, GANAB, CLIC4, M6PR, HCLS1, PECAM1, BSG, IRF3, THOC6, PSMD8, ACTR10, GOT1,
ARHGEF2, RPA1, ALDH9A1, LIMS1, SAAL1, MDH1, SKAP1, DHX15, SRP68, NOP58, RSL1D1, ATP6V1C1, PSMG2, SGTA, QSOX2, RAP1GDS1, DNAJC10, PLXNA1, PI4KA, CD4, TPM3, RBM4, AACS, SLC3A2, ARPC1B,
ESYT2, CCM2, SORD, GRK6, YWHAH, KCTD10, SSRP1, SLC19A1, RPL32, PSME1, SLC38A1, RPL5, PIP4K2A, FCHO1, CALU, EPRS1, DNMT1, LRRFIP2, CYRIB, RHEB, EVL, HSPD1, ALYREF, LAMP1, THEMIS,
EIF4G2, PRPSAP1, MAPRE2, SLC25A5, RDX, CERT1, DCTD, HDLBP, GSTP1, ABCC4, SACM1L, PICALM, RPLP0P6, WARS1, NUP188, FERMT3, CLASP2, ELOB, RPTOR

Gene list: PMC8047442-EMBJ-40-e105492-s003.xlsx-MR Plot analysis-Gene Names NR3C2
Study: PMC8047442
